Phenotype: Generalized reticulate brown pigmentation
Species: Homo sapiens
Database: Human Phenotype Ontology gene annotations
Identifier: HP:0007599
Synonyms: Generalised reticulate brown pigmentation
Parent terms: is a Generalized hyperpigmentation

Genes with this phenotype in their diseases (3):
- KRT14 (keratin 14): Naegeli-Franceschetti-Jadassohn syndrome (ORPHA:69087, occasional); Autosomal dominant generalized epidermolysis bullosa simplex, severe form (ORPHA:79396, frequent)
- KRT5 (keratin 5): Epidermolysis bullosa simplex with circinate migratory erythema (ORPHA:158681, occasional); Autosomal dominant generalized epidermolysis bullosa simplex, severe form (ORPHA:79396, frequent)
- POLA1 (DNA polymerase alpha 1, catalytic subunit): X-linked reticulate pigmentary disorder (OMIM:301220)
